UDP-glucuronate decarboxylase activity
Bos taurus, Gene Ontology annotations

Catalysis of the reaction: H+ + UDP-alpha-D-glucuronate = CO2 + UDP-alpha-D-xylose.

Identifier: GO:0048040
Synonyms: UDP-glucuronic acid decarboxylase activity
Parent terms: is a carboxy-lyase activity
Aspect: molecular function
Evidence codes: IBA biological aspect of ancestor; IEA electronic annotation

Genes annotated directly (2):
- UXS1 (UDP-glucuronate decarboxylase 1): enables, IEA; IBA
- LOC617301 (UDP-glucuronic acid decarboxylase 1-like): enables, IEA
